Relations of Homo sapiens COG3 in curated interaction databases, through Pathway Commons

COG3 interacts with ABI2 (IntAct/BioGRID) [PMID 32296183]; ACTR1A (BioGRID) [PMID 22863883]; ACTR3 (BioGRID) [PMID 26344197]; AGR2 (BioGRID) [PMID 30575818]; AKAP10 (BioGRID) [PMID 22863883]; AP3B1 (BioGRID) [PMID 22863883]; ARF6 (BioGRID) [PMID 34079125]; BSG (IntAct/BioGRID) [PMID 26186194, 28514442, 33961781]; CAV1 (BioGRID) [PMID 34079125]; CCDC18 (IntAct/BioGRID) [PMID 26186194, 28514442, 33961781]; CD274 (IntAct/BioGRID) [PMID 26186194, 28514442, 33961781]; CD40 (BioGRID) [PMID 33961781]; CDC73 (BioGRID) [PMID 22863883]; CEP250 (IntAct/BioGRID) [PMID 26186194, 28514442, 33961781]; CFTR (IntAct) [PMID 26618866]; CHRM4 (BioGRID) [PMID 33961781]; CINP (IntAct/BioGRID) [PMID 32296183]; CLIC1 (BioGRID) [PMID 26344197]; CMAS (BioGRID) [PMID 26186194]; CMTM8 (BioGRID) [PMID 33961781]; COG1 (IntAct/BioGRID/HPRD) [PMID 11929878, 11980916, 22939629, 26186194, 26344197, 28514442 and 2 more]; COG2 (IntAct/BioGRID/HPRD) [PMID 11929878, 11980916, 22939629, 26186194, 26344197, 28514442 and 2 more]; COG4 (IntAct/BioGRID/HPRD) [PMID 11929878, 11980916, 19536132, 22939629, 26186194, 26344197 and 3 more]; COG5 (IntAct/BioGRID/HPRD) [PMID 11980916, 22939629, 26186194, 26344197, 28514442, 33961781 and 1 more]; COG6 (IntAct/BioGRID/HPRD) [PMID 11929878, 11980916, 22939629, 26186194, 26344197, 28514442 and 2 more].
COG3 interacts with COG7 (IntAct/BioGRID/HPRD) [PMID 11980916, 19536132, 22863883, 22939629, 26186194, 26344197 and 3 more]; COG8 (IntAct/BioGRID/HPRD) [PMID 11929878, 11980916, 19536132, 22939629, 26186194, 28514442 and 2 more]; COMMD8 (IntAct/BioGRID) [PMID 28514442, 33961781]; COMTD1 (BioGRID) [PMID 33961781]; COQ8A (IntAct/BioGRID) [PMID 32707033]; CTR9 (BioGRID) [PMID 22863883]; DCTN2 (IntAct/BioGRID) [PMID 32296183]; EBAG9 (BioGRID) [PMID 34079125]; EFNA4 (BioGRID) [PMID 33961781]; FAM234A (BioGRID) [PMID 33961781]; FPR1 (BioGRID) [PMID 33961781]; GCGR (BioGRID) [PMID 33961781]; GJD3 (BioGRID) [PMID 34079125]; GOLGA1 (BioGRID) [PMID 34079125]; GPR17 (BioGRID) [PMID 33961781]; GPR182 (BioGRID) [PMID 33961781]; GPR45 (BioGRID) [PMID 33961781]; HAUS1 (BioGRID) [PMID 26186194]; HAUS3 (IntAct/BioGRID) [PMID 26186194, 28514442, 33961781]; HAUS4 (IntAct/BioGRID) [PMID 26186194, 28514442, 33961781]; HNRNPL (BioGRID) [PMID 28611215]; HTR6 (BioGRID) [PMID 23027611]; ILVBL (BioGRID) [PMID 33961781]; KIFC3 (IntAct/BioGRID) [PMID 32296183]; KLF11 (IntAct) [PMID 32814053].
COG3 interacts with KRT7 (BioGRID) [PMID 22863883]; MTIF3 (BioGRID) [PMID 35831314]; MYH14 (BioGRID) [PMID 22863883]; MYL12A (BioGRID) [PMID 22863883]; NPTN (BioGRID) [PMID 33961781]; NTRK1 (BioGRID) [PMID 25921289]; NUP58 (IntAct/BioGRID) [PMID 32296183, 32814053]; OCIAD1 (BioGRID) [PMID 33961781]; OPRM1 (IntAct/BioGRID) [PMID 28514442, 33961781]; P2RY10 (BioGRID) [PMID 33961781]; PEX14 (BioGRID) [PMID 34079125]; PLEKHA4 (BioGRID) [PMID 31091453]; PMVK (BioGRID) [PMID 35271311]; PSMA6 (BioGRID) [PMID 35271311]; RAB1B (BioGRID) [PMID 35271311]; RAB30 (BioGRID) [PMID 33961781]; RAB5A (BioGRID) [PMID 34079125]; RAB7A (BioGRID) [PMID 34432599]; RABL6 (BioGRID) [PMID 22863883]; RIPK2 (IntAct/BioGRID) [PMID 32707033]; SCFD1 (IntAct) [PMID 19536132]; SCN2B (IntAct/BioGRID) [PMID 26186194, 28514442, 33961781]; SEC24C (BioGRID) [PMID 22939629]; SNRK (IntAct/BioGRID) [PMID 32707033]; SPG21 (IntAct/BioGRID) [PMID 32296183].
COG3 interacts with TACSTD2 (BioGRID) [PMID 33961781]; TBCC (IntAct/BioGRID) [PMID 26186194, 28514442, 33961781]; TBCK (BioGRID) [PMID 35831314]; TESK1 (IntAct/BioGRID) [PMID 32707033]; TMEM17 (IntAct/BioGRID) [PMID 26638075]; TRIM2 (IntAct/BioGRID) [PMID 32296183]; TRIM67 (BioGRID) [PMID 36215168]; TSHZ2 (IntAct/BioGRID) [PMID 32296183]; UNC93B1 (IntAct/BioGRID) [PMID 30833792]; UXS1 (IntAct/BioGRID) [PMID 28514442]; VSIG2 (IntAct/BioGRID) [PMID 26186194, 28514442, 33961781]; ZDHHC17 (IntAct/BioGRID) [PMID 24705354]; ZFPL1 (BioGRID) [PMID 34079125]; ZRANB1 (BioGRID) [PMID 35944360].
COG3 is in a complex with COG1 (IntAct/CORUM) [PMID 11980916, 14681455, 15047703, 16020545, 27066481, 31381138]; COG2 (IntAct/CORUM) [PMID 11980916, 14681455, 15047703, 16020545, 27066481, 31381138]; COG4 (IntAct/CORUM) [PMID 11980916, 14681455, 15047703, 16020545, 27066481, 31381138]; COG5 (IntAct/CORUM) [PMID 11980916, 14681455, 15047703, 16020545, 27066481, 31381138]; COG6 (IntAct/CORUM) [PMID 11980916, 14681455, 15047703, 16020545, 27066481, 31381138]; COG7 (IntAct/CORUM) [PMID 11980916, 14681455, 15047703, 16020545, 27066481, 31381138]; COG8 (IntAct/CORUM) [PMID 11980916, 14681455, 15047703, 16020545, 27066481, 31381138].